GO term: cargo adaptor activity
Species: Caenorhabditis elegans
Database: Gene Ontology annotations
Description: Binding directly to the structural scaffolding elements of a vesicle coat (such as clathrin or COPII), and bridging the membrane, cargo receptor, and membrane deformation machinery.
Identifier: GO:0140312
Parent terms: is a protein-macromolecule adaptor activity
Child terms with annotated genes: clathrin-cargo adaptor activity (10)
Aspect: molecular function
Evidence codes: IBA biological aspect of ancestor

Genes annotated directly (4):
- cogc-3 (Conserved oligomeric Golgi complex subunit 3;Conserved oligomeric Golgi complex subunit 3 C-terminal domain-containing protein): enables, IBA
- vps-29 (Vacuolar protein sorting-associated protein 29): contributes to, IBA
- vps-35 (Vacuolar protein sorting-associated protein 35): contributes to, IBA
- Y47G6A.18 (Golgi phosphoprotein 3 homolog sauron): enables, IBA

Further genes annotated to more specific terms (10):
- apa-2 (AP-2 complex subunit alpha)
- apg-1 (AP-1 complex subunit gamma)
- apm-1 (MHD domain-containing protein)
- apm-3 (MHD domain-containing protein)
- aps-1 (AP complex subunit sigma)
- aps-2 (AP complex subunit sigma)
- ced-6 (Cell death protein 6)
- dpy-23 (AP-2 complex subunit mu)
- unc-101 (AP-1 complex subunit mu-1-I;MHD domain-containing protein)
- unc-41 (Putative stoned B-like protein)
